microRNA set: GO0002606 positive regulation of dendritic cell antigen processing and presentation
Species: Homo sapiens
Database: miEAA, miRWalk GO mature

microRNAs (5):
- hsa-miR-148b-3p
- hsa-miR-9-5p
- hsa-miR-192-5p
- hsa-miR-335-5p
- hsa-miR-215-5p
